Organism: Homo sapiens
Source: ChEA3 tissue library, breast
Content: genes co-expressed with the factor in samples of this tissue

Co-expressed genes (300):
DVL3, FBRS, MBD6, CPSF7, ATF6B, RING1, BAG6, RNF44, PRKCSH, PRRC2A, SYVN1, PYGO2, ARHGAP1, ACVR1B, CUL7, SYNGAP1, R3HDM2, DDAH2, RUSF1, PCED1A, PHF21A, KAZALD1, BCL9, REPIN1, USP21,
TAPBP, RAB5B, MEN1, VPS52, TRIM26, NLGN2, MT-ND4, ADCY6, TMEM109, TMEM198B, ZFAND3, BRPF3, TP53I11, DENND4B, RGL2, PRKACA, SF1, ZNF316, ALAD, TUT1, RAB1B, DNAJC4, ZBTB12, TEAD3, PRRC2B,
PPP1R9B, NUMA1, PAN2, NAXD, GRAMD4, FBXW4, CMTR1, ZNF467, NHSL3, ZNF76, LEMD2, EML3, CRAMP1, KCNC3, PCNX3, INPPL1, LRCH4, WBP1, LZTS2, ZER1, CCDC97, MARK2, HDAC7, SETD1B, GANAB,
NECTIN2, CTDSP1, PHF1, PRR12, BRD2, TMEM132A, CLK2, TMEM184B, HOXC10, ZNF580, SRRM2, PLXND1, ZMYM3, PRPF19, FAM193B, BCL9L, KMT2D, B4GAT1, POFUT2, TFE3, SELENON, RERE, CNOT12, ZNF768, PLPPR2,
MAN2B1, NFKBIL1, ATN1, TNRC18, ARHGEF25, DHX58, PCBP2, DDR1, ROR2, ZMIZ2, ADGRL1, VASH1, HCFC1, TM9SF4, DTX3, SRPRA, CHERP, ERF, B3GAT3, FLOT1, TAF15, GIGYF1, FUS, VPS37C, MDK,
INO80E, ZNF384, ZNF865, CAMTA2, H1-0, LAMB2, HNRNPUL1, NRSN2, MTA1, CIRBP, PACS1, ZFPL1, SKIC2, SGSH, OS9, CREBBP, CSNK1D, SCAMP4, P2RX2, BAHD1, ARHGEF17, METTL25B, GPR137, DLGAP4, EHMT2,
KAT2A, CIZ1, QARS, REEP6, PLEKHH3, NCOR2, BET1L, CTB-147C22.3, LTBP3, PIGT, DNALI1, CTDSP2, TMEM184A, ZSCAN18, CAMSAP3, ARHGAP27, MAP3K11, BCAM, GRINA, ACAD10, TMEM129, GLYR1, TNPO2, POGZ, GABBR1,
USP19, POLL, PCIF1, KMT2B, CCAR2, EHBP1L1, RXRB, VIPR1, SIDT2, SALL2, WBP1L, SAMD10, CUL9, RP11-5A19.5, MUC1, SRCAP, CLASRP, ZC3H3, SHISA5, GAA, TCEA2, KDM6B, MED12, YY1AP1, KDM2A,
SOX12, FBXL19, ATXN2L, SLC12A7, SSBP4, RAB5C, ADD1, IFT140, TAB1, SAMD1, NAA40, GSE1, FIZ1, ACTR1B, PGAP2, MAPK8IP1, AAAS, PTOV1, ZNF358, ZBTB7B, ZNF821, EFNA3, FBRSL1, RAPGEF1, ERBB3,
SMARCC2, TUBG2, ZNF783, ZMIZ1, DCAF8, MT-CYB, TBKBP1, NCOA5, CANT1, TNFSF12, GORASP1, STAT2, NFATC4, NUCB1, LENG8, TEAD2, STX5, PHF12, MT-ND2, PTMS, TMC6, CABIN1, TBC1D10B, POM121, KLHDC3,
GRN, ABCA2, IQSEC2, PIGQ, GRK2, WFS1, SNRNP70, HDAC5, TNK2, KANSL1, GPATCH8, TAF1C, MYG1, CSAD, TESK1, ABCA3, ANKS1A, CRIP2, ATP13A1, PCBP1, PPP1R10, VSIG10L, MACROD1, ZBTB42, FRS3,
CORO1B, ZFYVE27, MAZ, CTBP1, PTPN23, MLLT6, SLC35E2B, CTSF, MT-CO1, ENKD1, TYK2, SLC29A2, RARA, SEZ6L2, MIDN, CRELD1, IRF2BP1, C11orf52, RAB11B, FCGRT, CXCL12, MATCAP1, TMT1A, SYMPK, DAXX

Transcription factor: PBX2 (PBX homeobox 2)
